GOBP_LENS_DEVELOPMENT_IN_CAMERA_TYPE_EYE
Homo sapiens, MSigDB 2026.2.Hs, GO biological process

lens development in camera-type eye

Exact source: GO:0002088

Members (54):
- ABI2 (abl interactor 2)
- ATF4 (activating transcription factor 4)
- BFSP1 (beaded filament structural protein 1)
- CRYAA (crystallin alpha A)
- CRYBA1 (crystallin beta A1)
- CRYBA2 (crystallin beta A2)
- CRYBA4 (crystallin beta A4)
- CRYBB1 (crystallin beta B1)
- CRYBB2 (crystallin beta B2)
- CRYBB3 (crystallin beta B3)
- CRYBG3 (crystallin beta-gamma domain containing 3)
- CRYGA (crystallin gamma A)
- CRYGB (crystallin gamma B)
- CRYGC (crystallin gamma C)
- CRYGD (crystallin gamma D)
- CRYGN (crystallin gamma N)
- CRYGS (crystallin gamma S)
- EFNA5 (ephrin A5)
- EPHA2 (EPH receptor A2)
- FGF2 (fibroblast growth factor 2)
- FOXE3 (forkhead box E3)
- HIPK1 (homeodomain interacting protein kinase 1)
- HIPK2 (homeodomain interacting protein kinase 2)
- HSF4 (heat shock transcription factor 4)
- KDM5B (lysine demethylase 5B)
- LCTL (lactase like)
- LENEP (lens epithelial protein)
- MAF (MAF bZIP transcription factor)
- MED1 (mediator complex subunit 1)
- NF2 (NF2, moesin-ezrin-radixin like (MERLIN) tumor suppressor)
- NHS (NHS actin remodeling regulator)
- PITX3 (paired like homeodomain 3)
- PLAAT1 (phospholipase A and acyltransferase 1)
- PLAAT3 (phospholipase A and acyltransferase 3)
- PROX1 (prospero homeobox 1)
- PROX2 (prospero homeobox 2)
- SHROOM2 (shroom family member 2)
- SIX3 (SIX homeobox 3)
- SKI (SKI proto-oncogene)
- SOX11 (SRY-box transcription factor 11)
- SPRED1 (sprouty related EVH1 domain containing 1)
- SPRED2 (sprouty related EVH1 domain containing 2)
- SPRED3 (sprouty related EVH1 domain containing 3)
- SPRY1 (sprouty RTK signaling antagonist 1)
- SPRY2 (sprouty RTK signaling antagonist 2)
- TDRD7 (tudor domain containing 7)
- TMOD1 (tropomodulin 1)
- UNC45B (unc-45 myosin chaperone B)
- WNT2 (Wnt family member 2)
- WNT2B (Wnt family member 2B)
- WNT5A (Wnt family member 5A)
- WNT5B (Wnt family member 5B)
- WNT7A (Wnt family member 7A)
- WNT7B (Wnt family member 7B)
